retina vasculature development in camera-type eye
Sus scrofa, Gene Ontology annotations

The process whose specific outcome is the progression of the vasculature of the retina over time, from its formation to the mature structure.

Identifier: GO:0061298
Synonyms: retinal vasculature development
Parent terms: is a vasculature development; part of retina development in camera-type eye
Child terms with annotated genes: retina vasculature morphogenesis in camera-type eye (5)
Aspect: biological process
Evidence codes: IEA electronic annotation

Genes annotated directly (2):
- PDGFRB (platelet derived growth factor receptor beta): involved in, IEA
- PDGFRA (platelet derived growth factor receptor alpha): involved in, IEA

Further genes annotated to more specific terms (5):
COL4A1, CYP1B1, LRP5, ME3, NRP1
